# protein methylation

Organism: Danio rerio
Source: ZFIN single-gene phenotypes, by affected structure or process
Aspect: biological process

The addition of a methyl group to a protein amino acid. A methyl group is derived from methane by the removal of a hydrogen atom.

Genes whose perturbation gives this phenotype (2):
- cnr1 (cannabinoid receptor 1): (decreased occurrence) cnr1<zf679/zf679> (TU) ZDB-PUB-160218-3
- cnr2 (cannabinoid receptor 2): (decreased occurrence) cnr2<zf680/zf680> (TU) ZDB-PUB-160218-3

Further genes annotated to more specific terms (2):
- prmt5 (protein arginine methyltransferase 5)
- setdb2 (SET domain bifurcated histone lysine methyltransferase 2)

Identifier: GO:0006479
Synonyms: protein amino acid methylation
Parent terms: is a protein alkylation; is a macromolecule methylation
Child terms with annotated genes: peptidyl-lysine methylation (1); peptidyl-arginine methylation (1)
